STK32A (serine/threonine kinase 32A)
Homo sapiens, KEA3, GTEx.coexp library

Content: genes co-expressed with the kinase across GTEx samples

Co-expressed genes (300):
ABCA2, ADCY8, ADCYAP1R1, ADD3, ADGRB3, ADGRL3, AHCYL1, ALAD, APOE, ARC, ARHGAP21, ARHGEF26-AS1, ARL3, ASB3, ASPA, ASTN1, ASTN2, ATAT1, ATP1B2, ATP6V0E2, B4GALNT4, B4GAT1, BBS2, BDNF-AS, BEX2,
BEX3, BEX4, BLTP1, C12orf76, C18orf32, C8orf33, CADM1, CADM4, CAMSAP2, CASD1, CBX5, CEP97, CHIC1, CHL1, CHST6, CLASP2, CLCN6, CLIP2, CLU, CNTN1, COA5, COL9A2, CREBL2, CSTPP1, CTNNB1,
CXXC4, DBX2, DCAKD, DCLK2, DDHD2, DNAJB2, DNAJC27-AS1, DNAL1, DNER, DNM3, DPYSL2, DTNA, DYNC1LI2, ECE2, EDN3, ENKUR, ERAS, ERBB4, EXTL3-AS1, FAM120C, FAM168A, FAM169A, FAM181B, FAM219A, FAM43B,
FAM66C, FAT3, FBXO2, FEZ1, FEZF1-AS1, FGD5-AS1, FGF1, FGF20, FGFBP3, FMN2, FMNL2, FRMD5, GABARAPL2, GALNT13, GATD1, GDAP1, GDF1, GDI1, GET1, GMFB, GNPTG, GOLM2, GPM6B, GPR173, GPR37L1,
GPRASP2, GRIK3, GRIK4, HACD3, HAP1, HDHD2, HMX1, HSPA12A, IFI27L2, IGIP, INPP5F, INTU, ITGB8, JAKMIP2, JUN-DT, KAT2B, KCNMB4, KIAA1755, KIDINS220, KIF6, LHPP, LINC00092, LINC00205, LINC00237, LINC01532,
LINC01833, LINC03122, LIX1, LMBRD1, LONRF2, LRRC4C, LRRC8D, LSAMP, LUZP2, LYPD1, MAGEH1, MAGI2, MAP6, MAP9, MAPK4, MAPK8IP1, MED29, MEGF10, METRN, MIR9-1HG, MORN4, MRAS, MRFAP1, MSI2, MTSS2,
MTURN, MYEF2, MYO16, NACAD, NALCN, NAP1L5, NCAM1, NCAM2, NDRG2, NHS, NIM1K, NKAIN3, NKAIN4, NKX2-4, NLGN3, NLGN4X, NORAD, NPAS3, NRBP2, NRXN1, NXPH1, OPHN1, OTX2, OTX2-AS1, PAAF1,
PACS2, PAFAH1B2, PCBP4, PCDH15, PEA15, PEBP1, PEG10, PEG3, PHLPP1, PHYHIPL, PIRT, PLEKHB1, PLPP4, PMP2, PNMA8A, PODXL2, PON2, POU3F2, PPP1R9A, PPP2CB, PPP5D1P, PRELID3A, PRKCA, PRMT2, PRTFDC1,
PSMD10, PSMG3-AS1, PTPDC1, PTPRA, PURG, QKI, RALYL, RAX, RFTN2, RHBDD2, RND2, ROM1, RPE65, RUFY3, RUNDC3B, S100B, SALL2, SARAF, SCD5, SCN1A, SCOC, SCRN1, SDC3, SEC62, SECISBP2L,
SEMA3B, SEPTIN4, SEPTIN8, SERINC1, SESN3, SGSM1, SHISA6, SIX3, SKA2, SKP1, SLC22A17, SLC23A2, SLC27A1, SLC6A11, SLC7A14, SLC9A6, SLCO1C1, SLITRK1, SLITRK2, SMIM10L2A, SMIM29, SMOX, SNCG, SOX10, SOX2,
SOX8, SPTBN1, SRP9, ST3GAL5, STOX2, SVIP, SYT11, SYT14, SYT9, TAFA5, TBC1D9B, TBCB, TCEAL2, TCEAL7, TERF2IP, TLCD5, TMEM14A, TMEM17, TMEM255A, TMEM9, TMIE, TMOD2, TMPRSS5, TNR, TRAM1L1,
TRIM2, TRPM3, TSC22D4, TSPYL4, TSR2, TUB, TUBA1A, TUBB2B, UNC5D, USP11, USP46, USP51, VAT1L, VMA21, WASF3, WIF1, WWOX, ZBTB8B, ZCCHC12, ZFP90, ZMAT1, ZNF334, ZNF536, ZNF664, ZSCAN18
